microRNA set: GAGCACU
Species: Gallus gallus
Database: miEAA, miRBase Seed family mature

microRNAs (1):
- gga-miR-7447-3p
